# negative regulation of ecdysone receptor signaling pathway

Organism: Drosophila melanogaster
Source: Gene Ontology annotations
Aspect: biological process
Evidence codes: IDA direct assay; IGI genetic interaction; IMP mutant phenotype

Any process that stops, prevents, or reduces the frequency, rate or extent of any ecdysone receptor signaling pathway.

Genes annotated directly (3):
- Hr4 (Hormone receptor 4): acts upstream of, IMP (happens during pupariation) PMID:15935763
- mir-14 (mir-14 stem loop): involved in, IGI with EcR PMID:17761811
- LKRSDH (Lysine ketoglutarate reductase/saccharopine dehydrogenase): involved in, IDA PMID:18695041

Identifier: GO:0120143
Synonyms: negative regulation of ecdysone receptor-mediated signaling pathway
Parent terms: is a negative regulation of intracellular steroid hormone receptor signaling pathway; is a regulation of ecdysone receptor signaling pathway; is a negative regulation of cellular response to alcohol
Regulates: negatively regulates ecdysone receptor signaling pathway
